# NFIB (nuclear factor I B)

Organism: Homo sapiens
Source: ChEA3 tissue library, fibroblast
Content: genes co-expressed with the factor in samples of this tissue

Co-expressed genes (300):
TBX20, RP5-1042K10.12, RP13-254B10.1, RP11-553K23.2, RP11-453E17.4, ADAM20, AGGF1P1, ABCA6, C3, AGGF1P2, PARD6B, RP11-415I12.2, ABCA8, ABCA9, BTBD9, UTY, PNMA2, C7, WT1, AHR, PDE10A, GXYLT2, SERPINA3, ZBTB16, SLC41A2,
HHIP, MYCT1, PLCXD3, TMEM229A, PAPPA, MTRNR2L10, TNFRSF13C, VCAN, MECOM, IFI44L, SINHCAFP3, MYH13, CHST1, GLIS3, PTPRB, ATXN7, B4GALT1, TLR3, DAAM1, FMO2, TMEM132C, MAST4, EBF3, COL4A4, RP5-1132H15.3,
PDLIM3, SRGAP2B, RPL21P136, LSP1, UNC5C, FAM110B, LOC100421166, TTC39C, SLITRK4, MRTFB, NUDT6, ALDH1L1, SRSF6, ZNF546, CR769776.3, ROR2, NFE2, CR848007.5, ZPR1, ZBTB20, TRIM38, LAMA2, RAPH1, PRRC2C, DMD,
C6, NFIA, CFH, GGT5, PER2, CXCL1, PTEN, ARHGAP25, SPARCL1, DENND4A, AEBP2, TRPS1, RP11-336N8.2, AP000936.5, TUBGCP4, C1QTNF1, AQP5, FZD4, SH3D19, EBF1, SPRY1, LTF, CENPCP1, PDZD8, MGP,
BAG4, ANGPT2, EBF2, SH3RF2, CDH5, ZNF547, TMT1A, TNRC6B, PRUNE1P1, ZFPM2, SRPX, RBM17P2, CARD6, ZNF570, ZYG11A, GOLGB1, KIF13B, ANKRD36, TMEM144, PALMD, PARP14, IRAK3, LMO2, CA12, ZDHHC15,
LANCL3, EGR1, HOOK3, ACVR2A, PTGFRN, PLSCR4, PCDH9, REV1, CASP2, TTLL5, CARMIL1, INSR, SSH2, DIXDC1, IL6, CNTNAP3B, FAM234B, SNRPCP20, FBXL20, MAOA, ERO1A, RSRC1, U2AF1L4, KCNJ3, RPS3AP32,
RP1-180M12.1, ZNF527, HIF3A, CDC42SE2, PDE1A, SUSD6, DIPK2A, MEDAG, MOGAT3, MAP1B, PNRC1, SYNE2, CDR1, ARHGEF26, PTPN3, RAB33B, PDE11A, CHI3L1, STARD9, LAMP3, NCOA7, TULP4, TAB2, AFF1, GATAD2B,
PKP2, PLXNA4, CPA3, SAMHD1, ZNF652, BROX, ALDH6A1, SLCO3A1, PTAFR, KCNC4, ADAM3B, APBB2, XAF1, LIPH, ATRX, CD226, PLCL1, XKR4, LTB4R, ADNP, STXBP4, JAK3, CDC42BPA, FAIM2, EFEMP1,
CXCL6, SLC12A2, NKX3-1, SLC6A4, RGS9, RAB12, KLHL30, AC000367.1, MEF2C, DPYSL2, C2orf68, ZNG1E, KIAA1210, ENTPD1, KCNJ15, NUDT19, RP11-571F15.2, MIR1915HG, PIK3C3, STEAP2, NCOA3, CYP4X1, XPNPEP2, CPLANE1, GOLGA2P5,
STRIP2, FILIP1, MDM2, PLXDC1, ZNF280B, VPS13C, BNC2, THRB, SLC36A2, LLNLF-187D8.1, GATA4, CDCP1, CRPPA, CEP350, SPATA17, BTBD7P1, ZSWIM1, RPSAP48, FKBP5, CNTLN, CARD8, FGF12, RP11-111M22.2, MIER1, BHLHE41,
PTH2R, TIPE1, LRRC4C, PHC3, ZNF385D, LRRC37A, RP1-34L19.1, SPTLC3, GPR158, ASAP1, BHLHE40, RBMY2NP, ERN1, CNR2, ELK4, SMAD2, NHSL1, ELL3, GATA6, MGA, ADA2, SKIL, NPAS3, RP11-876N24.1, ITGB1P1,
STK31, PTPRE, RP1-203P18.1, MIA2, KB-1433G4.1, HIVEP1, NTRK3, AMER3, TOR1AIP2, GDPGP1, TRIM72, DCUN1D3, MARVELD3, SYT14, GPR83, SPATA4, ACSM5, PEAK1, SLITRK5, CACNB4, PHF14, DNASE1, SLC3A1, ZNF70, ANKRD36B
